Organism: Homo sapiens
Source: miEAA, NPInter mature

microRNAs (20):
hsa-miR-3175, hsa-miR-3153, hsa-miR-2861, hsa-miR-4306, hsa-miR-425-3p, hsa-miR-185-3p, hsa-miR-124-3p, hsa-miR-1224-3p, hsa-miR-7-2-3p, hsa-miR-432-3p, hsa-miR-18a-3p, hsa-miR-877-3p, hsa-miR-9-3p, hsa-miR-890, hsa-miR-22-3p, hsa-miR-328-3p, hsa-miR-3150a-3p, hsa-miR-425-5p, hsa-miR-212-3p, hsa-miR-3125

microRNA set: WASF2
